microRNA set: lymphocyte migration into lymph node (GO:0097022)
Species: Mus musculus
Database: miEAA, GO Annotations indirect mature

microRNAs (19):
- mmu-miR-9-5p
- mmu-miR-26a-5p
- mmu-miR-19b-3p
- mmu-let-7b-5p
- mmu-miR-301b-3p
- mmu-miR-3089-5p
- mmu-miR-362-5p
- mmu-miR-297a-5p
- mmu-miR-1195
- mmu-miR-149-5p
- mmu-miR-875-3p
- mmu-miR-17-5p
- mmu-miR-202-3p
- mmu-miR-136-5p
- mmu-miR-541-5p
- mmu-miR-34b-5p
- mmu-miR-363-5p
- mmu-miR-324-3p
- mmu-miR-692
